Organism: Homo sapiens
Source: DSigDB
Evidence: approved drug, PubChem bioassay activity

Targets (10):
- NR1H4 (nuclear receptor subfamily 1 group H member 4): IC50 0.79 uM
- CYP19A1 (cytochrome P450 family 19 subfamily A member 1): Potency 0.0153 uM; Potency 0.0596 uM
- EPHX2 (epoxide hydrolase 2): IC50 0.006 uM; Ki 0.026 uM
- NR3C1 (nuclear receptor subfamily 3 group C member 1): Potency 1.2294 uM
- NFE2L2 (NFE2 like bZIP transcription factor 2): Ratio Potency (uM) 17.2114 uM
- ESR2 (estrogen receptor 2): IC50 0.00021 uM; Ki 0.000668 uM; Ki 0.000755 uM; Ki 0.00139 uM
- AR (androgen receptor): Ratio Potency (uM) 7.18374 uM
- NR1I2 (nuclear receptor subfamily 1 group I member 2): EC50 1.95 uM
- ESR1 (estrogen receptor 1): IC50 0.00021 uM; IC50 0.00047 uM; Ki 0.000668 uM; Ki 0.000755 uM
- ESRRA (estrogen related receptor alpha): IC50 0.002 uM

Compound: Fulvestrant
